Organism: Homo sapiens
Source: miEAA, miRTarBase mature

microRNAs (14):
- hsa-miR-2110
- hsa-miR-3144-5p
- hsa-miR-3150a-3p
- hsa-miR-3189-3p
- hsa-miR-3191-3p
- hsa-miR-4433a-5p
- hsa-miR-450a-2-3p
- hsa-miR-4652-5p
- hsa-miR-5588-3p
- hsa-miR-662
- hsa-miR-6763-5p
- hsa-miR-6810-5p
- hsa-miR-6857-5p
- hsa-miR-7-5p

microRNA set: PNPLA7
